GO term: (3R)-hydroxyacyl-[acyl-carrier-protein] dehydratase activity
Species: Arabidopsis thaliana
Database: Gene Ontology annotations
Description: Catalysis of the reaction: a (3R)-hydroxyacyl-[acyl-carrier-protein] = a (2E)-enoyl-[acyl-carrier-protein] + H2O.
Identifier: GO:0019171
Synonyms: 3-hydroxyacyl-[acyl-carrier protein] dehydratase activity; 3-hydroxyacyl-ACP dehydratase activity
Parent terms: is a hydro-lyase activity
Aspect: molecular function
Evidence codes: IBA biological aspect of ancestor; IDA direct assay; IEA electronic annotation; IGI genetic interaction

Genes annotated directly (3):
- AT5G60335 (hydroxyacyl-thioester dehydratase type-like protein): enables, IDA PMID:28202596; IGI with SGD:S000001109 PMID:28202596; IEA; IBA
- AT2G22230 (Thioesterase superfamily protein): enables, IDA PMID:19101548; IEA; IBA
- AT5G10160 (Thioesterase superfamily protein): enables, IEA; IBA
